Organism: Homo sapiens
Source: Harmonizome dataset NURSA Protein Complexes
Set type: protein complex
Association: protein-protein complex associations by identification of protein in complex recovered using IP-MS
Measurement: protein complex by immuno-precipitation followed by mass spectrometry

Genes (68):
- ANK2 (ankyrin 2)
- CNTNAP5 (contactin associated protein family member 5)
- DCD (dermcidin)
- DDX1 (DEAD-box helicase 1)
- DDX17 (DEAD-box helicase 17)
- DDX21 (DExD-box helicase 21)
- DDX39A (DExD-box helicase 39A)
- DEFB128 (defensin beta 128)
- DSP (desmoplakin)
- DZIP1 (DAZ interacting zinc finger protein 1)
- EEF1A1 (eukaryotic translation elongation factor 1 alpha 1)
- EEF1A2 (eukaryotic translation elongation factor 1 alpha 2)
- EEF1B2 (eukaryotic translation elongation factor 1 beta 2)
- EEF1D (eukaryotic translation elongation factor 1 delta)
- EEF1G (eukaryotic translation elongation factor 1 gamma)
- EFTUD2 (elongation factor Tu GTP binding domain containing 2)
- EIF4A2 (eukaryotic translation initiation factor 4A2)
- EPRS1 (glutamyl-prolyl-tRNA synthetase 1)
- FBXO28 (F-box protein 28)
- FLNA (filamin A)
- GMEB1 (glucocorticoid modulatory element binding protein 1)
- H1-2 (H1.2 linker histone, cluster member)
- H2AC7 (H2A clustered histone 7)
- HNRNPU (heterogeneous nuclear ribonucleoprotein U)
- HRNR (hornerin)
- HSP90AA1 (heat shock protein 90 alpha family class A member 1)
- HSP90AB1 (heat shock protein 90 alpha family class B member 1)
- HSPA1B (heat shock protein family A (Hsp70) member 1B)
- HSPA2 (heat shock protein family A (Hsp70) member 2)
- HSPA5 (heat shock protein family A (Hsp70) member 5)
- HSPA6 (heat shock protein family A (Hsp70) member 6)
- HSPA8 (heat shock protein family A (Hsp70) member 8)
- HSPB1 (heat shock protein family B (small) member 1)
- LGALS3 (galectin 3)
- LMNA (lamin A/C)
- LYZ (lysozyme)
- MAPK8IP3 (mitogen-activated protein kinase 8 interacting protein 3)
- MKI67 (marker of proliferation Ki-67)
- NUCLEOLIN (nucleolin multifunctional protein)
- PACSIN2 (protein kinase C and casein kinase substrate in neurons 2)
- PARP1 (poly(ADP-ribose) polymerase 1)
- PLIN3 (perilipin 3)
- PRRC2C (proline rich coiled-coil 2C)
- QKI (QKI, KH domain containing RNA binding)
- RBBP7 (RB binding protein 7, chromatin remodeling factor)
- RBM26 (RNA binding motif protein 26)
- RBM27 (RNA binding motif protein 27)
- RPL10A (ribosomal protein L10a)
- RPL11 (ribosomal protein L11)
- RPL31 (ribosomal protein L31)
- RPS13 (ribosomal protein S13)
- RPS18 (ribosomal protein S18)
- RPS3 (ribosomal protein S3)
- RPS3A (ribosomal protein S3A)
- RPS4Y1 (ribosomal protein S4 Y-linked 1)
- RPS8 (ribosomal protein S8)
- RPS9 (ribosomal protein S9)
- RTCB (RNA 2',3'-cyclic phosphate and 5'-OH ligase)
- SFPQ (splicing factor proline and glutamine rich)
- SPAG9 (sperm associated antigen 9)
- SRP14 (signal recognition particle 14)
- SRPK1 (SRSF protein kinase 1)
- TCOF1 (treacle ribosome biogenesis factor 1)
- TOP2A (DNA topoisomerase II alpha)
- TOP2B (DNA topoisomerase II beta)
- TUBA3E (tubulin alpha 3e)
- TUBB4B (tubulin beta 4B class IVb)
- UBQLN1 (ubiquilin 1)

Set: BL5013 (RBM27)
